pontocerebellar hypoplasia type 1F
Saccharomyces cerevisiae S288C, Alliance of Genome Resources disease annotations

A pontocerebellar hypoplasia type 1 characterized by hypotonia, global developmental delay, poor overall growth, and dysmorphic facial features that has material basis in homozygous or compound heterozygous mutation in the EXOSC1 gene on chromosome 10q24.1.

Identifier: DOID:0112331
Synonyms: PCH1F
Parent terms: is a autosomal recessive disease; is a pontocerebellar hypoplasia type 1
Evidence codes: IEA electronic annotation; ISS sequence or structural similarity

Associated genes (1):
- CSL4 (exosome non-catalytic core subunit CSL4): implicated, ISS based on EXOSC1 (Hsa) PMID:37024942 | implicated via orthology, IEA based on EXOSC1 (Hsa)
